Organism: Homo sapiens
Source: ChEA3, GTEx co-expression library
Content: the 300 genes whose expression follows the factor's most closely across GTEx samples

Co-expressed genes (300):
RELA, OTUD6B-AS1, PRKD2, MCM9, PIGL, IQGAP1, YWHAE, SPOPL, ERICH1, RBM3, BTRC, SP100, ALPK1, WDR55, CD99P1, CD44, BRWD3, MAP3K2, MKKS, ZNF285, ATP7A, SBNO2, RNF135, CLIC1, ELF1,
ZNF800, TRIM38, CDK2, SNHG33, ARID5A, MEGF8, BNIP2, MED15, GBP2, GET1, AP5Z1, TMEM42, BTAF1, DYNLL2, IFT46, PDK3, KCNN4, APRG1, PHF11, RELB, CASP2, KLHDC10, OCIAD1, SP3, TLE3,
ABHD14A, ATPAF1, RIPK1, TENT2, RAP1B, NDST2, HAPLN3, THAP10, USP46, SUSD6, TET2, EXD2, NF2, MR1, RIPK2, HDHD2, ZNF700, RTL6, IRAK4, ELF4, MSN, MLST8, SUGT1, ZNF415, CCDC106,
C3orf18, DNAJC27-AS1, PML, CHST10, DENND5B, SLC30A7, STING1, PPP1R3F, GON4L, ATXN10, PHF12, ZYX, SEMA3F-AS1, SH3BP2, SPNS1, ATF6, ANKRD13B, CDIP1, MAN2B1, PLP2, NCAM1, SNRPB, APOO, TMEM161B-DT, TRADD,
STAT6, PARK7, FAM91A1, RARA, HMG20B, BEX3, SLC10A3, XRN1, PPP1R18, USP22, DHX8, MBD2, LY6G5B, PICALM, KIF21A, TEP1, DNAL1, LRP10, ZFYVE9, MORN4, PSPH, CASP4, ABCB8, ANKRD46, KDM5A,
MAP3K1, AMIGO1, ZFP36L1, KBTBD6, ZNF302, MPI, ANKRD13A, ABHD10, ACTN4, OSBPL5, MRFAP1L1, MAPRE3, MOB1A, AGPAT1, POMGNT2, NDUFA5, NAT14, DDB2, ZNF394, BTG1, ZNF404, FCHSD1, LIG4, KIF1B, KIFAP3,
HDDC2, NFKB1, NAP1L4, LYRM2, HSBP1, SNU13, KIFBP, NKIRAS1, SNHG12, VASP, CMC2, AASDHPPT, FRS3, NUMB, KIAA0408, MRPL50, SERP2, SNAP47, ATP5IF1, CPT1C, ZNFX1, NFKB2, DCTN1, LINC02693, IFI16,
FAM169A, TNFRSF1A, STX4, SP1, SERPINB8, STAT3, C16orf46, IPO13, ATP6V0A2, VAPB, IL4R, POMGNT1, SMIM13, EIF4A2, NGRN, LINC00882, MIDEAS, NOD2, AEBP2, TSPYL1, EML4, CDK16, SKIDA1, ZNF771, MYLIP,
ARPC2, PGBD5, KAT6A, LRRFIP1, NCKAP1L, PLEKHF2, FN3K, PLSCR1, DZIP3, CWC15, HECA, MRFAP1, RILPL2, PTCD3, MATN1-AS1, ARL3, TNFAIP8, RUNX1, JAK2, CD99L2, IRF2, FBXW2, PHC3, ZBED8L, ATXN3,
TP53, NRM, B4GAT1, VARS2, FKBP15, JAG1, SIRT3, BRD4, CHSY1, SNRNP25, FMN2, BCDIN3D-AS1, OTX1, SNORD21, ATP6V1D, MAPT, UQCC2, DNAJC30, GPRASP3, PDK1, HDAC11, TRAFD1, OTULIN, CRTC2, AP2B1,
WDR26, ERI3, GNB2, WASF3, UNC93B1, FOXRED2, HACD3, TCEAL5, NUDT3, MOCS2, ELP6, NYAP1, ZNF667-AS1, RABL6, EPHA1-AS1, CASP8, COPS7A, TOGARAM1, DCLRE1C, HSDL1, ACVR2B, VMP1, F2R, LRRC37A5P, MAPK10,
FRMD5, MT-ND4L, SMURF1, CASD1, LIMK2, SGSH, PFN1, RHOA, NTPCR, EFR3B, AGPAT3, PPP4R3A, DIS3L, ATP6V0E2, FAM50B, HDAC7, DYNC1H1, STK17B, THNSL1, ZNF542P, NR2F1-AS1, ECD, BIVM, MED30, CAMK2B

Transcription factor: ETV6 (ETS variant transcription factor 6)
